regulation of cell cycle (GO:0051726)
Drosophila melanogaster, FlyEnrichr library GO Biological Process GeneRIF Predicted zscore

Set type: genes predicted for the term from their co-expression with genes already linked to it

Genes (19):
Sym, Nup154, SMC1, woc, pav, Ge-1, rod, Cap-D2, pds5, BubR1, Klp61F, cnk, Dcr-1, nito, Nup358, Sas-4, jumu, Polr2A, Spc105R
